DrugBank Drug Targets
Organism: Homo sapiens
Source: Harmonizome
Sets of proteins targeted by drugs by manual literature curation

## PRO-542
Genes: FFAR4

## R450
Genes: ADRA1A, ADRA1B, ADRA1D

## TM30338
Genes: NPY2R, NPY4R

## Troxacitabine
Genes: DCK

## Azidocillin
Genes: SLC15A1, SLC15A2, SLC22A5

## CRA_16847
Genes: PRSS1

## PF-00356231
Genes: MMP12

## CRx-139
Genes: CRP, IL10, IL6, TNF

## 3-Deoxyguanosine
A 3'-deoxyribonucleoside that has formula C10H13N5O4. (Chemical Entities of Biological Interest Ontology, CHEBI_39874)
Genes: PNP

## SGN-30
Genes: NFKB1, NFKB2

## Arecoline
A tetrahydropyridine that is 1,2,5,6-tetrahydropyridine with a methyl group at position 1, and a methoxycarbonyl group at position 3. An alkaloid found in the areca nut, it acts as an agonist of muscarinic acetylcholine. (Chemical Entities of Biological Interest Ontology, CHEBI_2814)
Genes: CHRM1

## (1n)-4-N-Butoxyphenylsulfonyl-(2r)-N-Hydroxycarboxamido-(4s)-Methanesulfonylamino-Pyrrolidine
Genes: MMP3

## Etravirine
Genes: ABCB4

## 3,3',5,5'-Tetraiodothyroacetic Acid
Genes: TTR

## Palmitoyl-Linoleoyl Phosphatidylcholine
Genes: PCTP

## Tolvaptan
Genes: AVPR1A, AVPR2

## RHIIP
Genes: INSR

## Actelion-1
Genes: EDNRA

## Ethotoin
Genes: CYP2C19, SCN5A

## (2S)-2-(1H-indol-3-yl)pentanoic acid
Genes: SKP1

## 9-(3-IODOBENZYLAMINO)-1,2,3,4-TETRAHYDROACRIDINE
Genes: BCHE

## Prednisolone
A glucocorticoid that is prednisone in which the oxo group at position 11 has been reduced to the corresponding beta-hydroxy group. It is a drug metabolite of prednisone. (Chemical Entities of Biological Interest Ontology, CHEBI_8378)
Genes: CYP2A6, NR3C1, SERPINA6, SLCO1A2

## Chenodeoxycholic acid
A dihydroxy-5beta-cholanic acid that is (5beta)-cholan-24-oic acid substituted by hydroxy groups at positions 3 and 7 respectively. (Chemical Entities of Biological Interest Ontology, CHEBI_16755)
Genes: CYP27A1, NR1H4, UGT2B7

## Para-Coumaric Acid
Genes: PTGR1

## Fenoterol
Genes: ADRB1, ADRB2, ADRB3

## Fencamfamine
Genes: SLC6A3

## 4-[3-Methylsulfanylanilino]-6,7-Dimethoxyquinazoline
Genes: MAPK14

## Aleglitazar
Genes: NCOA1, PPARA, PPARG

## Vardenafil
The sulfonamide resulting from formal condensation of the sulfo group of 4-ethoxy-3-(5-methyl-7-propylimidazo[5,1-f][1,2,4]triazin-4(1H)-one-2-yl)benzenesulfonic acid and the secondary amino group of 4-ethylpiperazine. (Chemical Entities of Biological Interest Ontology, CHEBI_46295)
Genes: CYP3A5, PDE5A, PDE6G, PDE6H

## N-(3,5-dibromo-4-hydroxyphenyl)-2,6-dimethylbenzamide
Genes: TTR

